Transcription factor: EVX1 (even-skipped homeobox 1)
Species: Homo sapiens
Database: ChEA3 tissue library, adipose
Content: genes co-expressed with the factor in samples of this tissue

Co-expressed genes (300):
HMGN2P27, SI, AP005242.1, RP5-937E21.8, KCNJ4, PTP4A1P6, LGALS9DP, RP1-37E16.12, CHRM1, ANKRD62P1, LCT, RP11-741G21.1, RP11-586K12.13, RP4-533D7.3, RP11-553K23.2, PARP4P3, XX-FW81066F1.2, RP13-210D15.9, RPL23AP51, NUS1P2, MBL3P, PPP1R2P2, BRINP3, TRIM26BP, RP11-403I13.9,
MRPL35P3, SCAMP1, RP11-402G3.3, UGT2B17, NR2E3, CKS1BP7, CTD-2285G11.1, CTXN2, DPPA2P4, CLVS2, SLC17A6, CCDC175, C3orf85, ZCCHC12, SLC39A12, RP11-401E9.3, GLUD1P2, ALPI, RP11-84A14.6, RP11-672F9.1, RP11-330M2.4, RP11-508N22.9, GRM5, ZNF705EP, CA7,
RP11-404P21.9, CDH9, RP11-303G3.6, RP11-403I13.4, OR52H2P, RP11-77K12.5, CPLX3, SPINK7, RP11-123K3.4, MGAM2, RFPL1, RP4-614O4.11, AC005779.2, DUXAP8, CTD-2207L17.1, RPL7P42, RP11-343C2.7, CTC-295J13.3, PFN1P4, OR3A3, UBE2L2, RP11-15B24.3, OR6F1, RP11-262H14.11, ENPP7P1,
SIGLEC22P, ANTXRLP1, AC004381.8, RP11-213G2.1, PPP1R2P1, CEACAM20, CTD-2547E10.6, LINC00674, OR52V1P, CEP164P1, AC016582.2, PGBD4P3, ZNF705A, GLUD1P6, SERTM2, HNRNPA1P7, PFN1P3, RPS10P14, HSFY2, RP11-157F24.1, DEFB109B, ENPP7P3, RP11-382B18.5, RP11-885B4.2, KCNK4,
FAM3D, AGAP13P, CLCA4, RPL23AP11, HCG22, RP11-1223D19.2, RP1-172N19.1, ENPP7P4, OR8T1P, GCSHP3, CCDC196, UPK1A, RP11-433C9.3, CALML3, CTD-2313N18.7, GPR79P, RP11-343C2.9, CLDN34, CYP4A26P, RP11-392E22.5, FAM25A, AP002884.2, AC144568.4, CTD-2666L21.1, RP11-848G14.2,
PDE4DIPP4, RP11-55J15.2, ACSM4, DDN, RP3-465N24.5, CFAP47, CYP4A27P, RP11-686G8.1, CSPG4P5, MS4A15, CATSPERZ, SPDYE18, PRSS51, LY6D, SPTLC1P1, RP11-697N18.3, TMEM238L, AC073135.8, CICP6, CD99P1, TRIM31, IFITM4P, RP11-425L10.1, KRT18P60, YTHDF3,
RP11-23J9.6, RP11-119J18.1, SMURF2P1, RP11-496I2.5, INHCAP, RSU1P2, RP11-157L3.6, RP11-613H2.1, ANKRD18CP, KRTAP5-2, RP11-407P15.1, APOA4, TPTE2P5, TRGV1, OR6E1P, RP11-145E5.5, RP11-166N6.3, MRPL42P4, RP11-402G3.5, RP11-529H20.3, VPS11, AF001550.9, SRP54-AS1, RP13-210D15.4, LA16C-60H5.7,
RP11-119D9.4, NDP, AC000095.12, OR2A4, BP-2171C21.2, RP11-6B6.3, ACMSD, AC092835.2, KCNJ10, KCNQ2, LRRC7, RNY4P13, MIPEPP3, AC096579.13, ARSLP1, BMS1P7, RNASE7, RPS21P4, RP11-23J9.7, CH17-270A2.2, UGT2B7, RP11-193F5.4, RP11-474N8.9, BMS1P17, FSTL5,
SLC25A24P1, RP11-1223D19.1, COX7BP2, TDH, RAB40AL, RP11-74C1.2, GPR61, DASS-23B5.1, CDX1, DEFB109D, PPP1R2, RP11-506K19.1, LYPD8, LAMP5, RP11-481L19.3, TRPC5OS, RP11-113C12.4, PFN1P6, ERLEC1P1, RP11-351O2.2, RP11-795F19.5, PPP1R2P4, ACSM5P1, RP11-64D22.5, LILRA4,
AC007272.3, RPSAP41, FAM91A3P, UBE2Q2P6, CCDC192, CCL27, NBPF5P, RP11-307N16.6, CTNNA2, AC009120.3, RP11-369J21.13, GJA9, RP11-403F21.4, DEFA6, PYY2, RP11-403P17.5, DEFB109A, CYP4F25P, H3P4, RP11-248C1.3, SMIM2, RP11-267J23.4, KRT18P7, NUP210P3, OR2A42,
RP3-391O22.3, STRIP1, CCDC150P1, FAM238A, CR848007.2, TMEM247, ZP3RP, BMS1P4, ANOS2P, ST3GAL1P1, RUNDC3A, RP11-763B22.3, RP11-605P22.1, AC129778.2, OR51K1P, RPL23AP34, GLYCAM1, RPL23AP64, ANKFN1, RNASE2, MT1DP, RP11-146E13.5, TMEM191B, RP5-875O13.6, RP11-182J1.14,
AMD1P1, LMAN1L, RP11-815J4.6, AC073464.7, KHDRBS2, ATE1OSP, KNOP1P1, ALPP, DMBT1, CTD-2104P17.1, FAM91A1, SERPINA15P, GRIFIN, EEF1DP2, RP11-1221G12.2, PYY, RP11-505K9.4, LDC1P, RP11-454P7.3, AC130709.1, TRGV2, RP11-96L14.7, PTCHD3P1, MT1X, PTMAP4
